# double-strand break repair via single-strand annealing, removal of nonhomologous ends

Organism: Saccharomyces cerevisiae S288C
Source: Gene Ontology annotations
Aspect: biological process
Evidence codes: IBA biological aspect of ancestor; IEA electronic annotation; IGI genetic interaction; IMP mutant phenotype; NAS non-traceable author statement

During DSBR via single-strand annealing, the removal of nonhomologous sequences at the broken 3' single-strand DNA end before DNA repair synthesis can occur.

Genes annotated directly (4):
- SAW1 (DNA-binding protein SAW1): involved in, IGI with RAD1 PMID:18471978; IMP PMID:18471978; NAS PMID:23299942; IEA
- RAD1 (ssDNA endodeoxyribonuclease RAD1): involved in, IMP PMID:1411547; NAS PMID:17636031; NAS PMID:23299942; IMP PMID:7891718; 1 more
- SLX4 (Slx4p): involved in, NAS PMID:17636031; IGI with RAD1 PMID:18471978; IMP PMID:18471978
- RAD10 (DNA repair protein RAD10): involved in, NAS PMID:17636031; NAS PMID:23299942; IMP PMID:7891718

Complexes and other annotated entities (2):
- SAW1-RAD1-RAD10 endonuclease complex: involved in, NAS PMID:23299942
- SLX4-RAD1-RAD10 endonuclease complex: involved in, NAS PMID:17636031

Identifier: GO:0000736
Parent terms: is a removal of nonhomologous ends; part of double-strand break repair via single-strand annealing
